Disease: Homocystinuria due to cystathionine beta-synthase deficiency
Species: Homo sapiens
Database: Orphanet rare diseases and associated genes
Description: A rare metabolic disease of methionine catabolism characterized by accumulation of methionine and homocysteine with clinical involvement of the eye, skeletal system, vascular system and central nervous system (CNS).
Identifier: ORPHA:394
Parent terms: is a Syndromic ectopia lentis; is a Developmental anomaly of metabolic origin; is a Disorder of methionine cycle and sulfur amino acid metabolism; is a Neurometabolic disease; is a Amino acid or protein metabolism disease with epilepsy; is a Rare syndromic intellectual disability without multiple congenital anomalies/dysmorphic syndrome; is a Metabolic disease with cataract; is a Syndromic genetic ectopia lentis; is a Rare disease with glaucoma as a major feature

Associated genes (1):
- CBS (cystathionine beta-synthase): disease-causing germline mutation(s), PMID:20301697
